Set: MARCH9
Species: Homo sapiens
Database: Harmonizome dataset Pathway Commons Protein-Protein Interactions
Description: membrane-associated ring finger (C3HC4) 9. MARCH9 is a member of the MARCH family of membrane-bound E3 ubiquitin ligases (EC 6.3.2.19). MARCH enzymes add ubiquitin (see MIM 191339) to target lysines in substrate proteins, thereby signaling their vesicular transport between membrane compartments. MARCH9 induces internalization of several membrane glycoproteins and directs them to the endosomal compartment (Bartee et al., 2004 [PubMed 14722266]; Hoer et al., 2007 [PubMed 17174307]).[supplied by OMIM, Apr 2010] (NCBI Entrez Gene Database, 92979)
Link: http://www.ncbi.nlm.nih.gov/gene/92979
Set type: interacting protein
Association: protein-protein associations from low-throughput or high-throughput protein-protein interaction data
Measurement: association by data aggregation

Genes (4):
CTSD HSP90AA1 HSP90AB1 ULBP1
